# CYP26A1

Organism: Homo sapiens
Source: miEAA, miRTarBase mature

microRNAs (2):
hsa-miR-132-3p, hsa-miR-335-5p
